MP_ABNORMAL_MARGINAL_ZONE_B_CELL_PHYSIOLOGY
Mus musculus, MSigDB 2026.2.Mm, Mammalian Phenotype Ontology

abnormal function of a CD23-negative, CD21-positive B cell of the marginal zone of the spleen expressing a B cell receptor usually reactive to bacterial cell wall components or senescent self components such as oxidized-LDL

Exact source: MP:0008193

Members (8):
Gmfg Sh2d3c Sh3bp2 Bcl10 Arhgef1 Zfp318 Sash3 Fcamr
